6-phosphofructo-2-kinase/fructose-2,6-biphosphatase complex
Gallus gallus, Gene Ontology annotations

A homodimeric, bifunctional enzyme complex which catalyzes the synthesis and degradation of fructose 2,6-bisphosphate, and is required for both glycolysis and gluconeogenesis.

Identifier: GO:0043540
Parent terms: is a transferase complex, transferring phosphorus-containing groups; part of cytosol
Aspect: cellular component
Evidence codes: IBA biological aspect of ancestor; IEA electronic annotation

Genes annotated directly (4):
- PFKFB1 (6-phosphofructo-2-kinase/fructose-2,6-biphosphatase 1): part of, IBA; IEA
- PFKFB2 (6-phosphofructo-2-kinase/fructose-2,6-biphosphatase 2): part of, IEA
- PFKFB3 (6-phosphofructo-2-kinase/fructose-2,6-biphosphatase 3): part of, IEA
- Q91348: part of, IBA
